Organism: Drosophila melanogaster
Source: Gene Ontology annotations
Aspect: molecular function
Evidence codes: IBA biological aspect of ancestor; IEA electronic annotation

Genes annotated directly: enables, IEA; IBA (4):
Dus1, Dus2, Dus3, Dus4

GO term: tRNA dihydrouridine synthase activity
Catalysis of the reaction: a 5,6-dihydrouridine in tRNA + NAD(P)+ = a uridine in tRNA + H+ + NAD(P)H.
Identifier: GO:0017150
Parent terms: is a RNA dihydrouridine synthase activity; is a catalytic activity, acting on a tRNA
Child terms with annotated genes: tRNA-dihydrouridine16 synthase activity (1); tRNA-dihydrouridine17 synthase activity (1); tRNA-dihydrouridine20 synthase activity (1); tRNA-dihydrouridine47 synthase activity (1); tRNA-dihydrouridine20a synthase activity (1); tRNA-dihydrouridine20b synthase activity (1)
